Gene list: synapses
Species: Homo sapiens
Database: Harmonizome dataset Phosphosite Textmining Biological Term Annotations
Set type: biological term
Association: protein-biological term associations by occurrence of biological term in abstracts of publications describing phosphosite on protein
Measurement: association by text-mining

Genes (177):
AAK1, ABI1, AKT1, APP, ARHGEF15, ARHGEF7, ATM, BAD, BRSK1, BSN, CABP4, CACNA1B, CACNG2, CAMK2A, CAMK2B, CARD11, CASK, CASKIN1, CD226, CD247, CD28, CD4, CDK16, CDK2, CFL1,
CHN2, CKAP4, CLCN3, CPEB1, CPLX1, CPLX2, CREB1, CRMP1, CTNNB1, CTNND2, DBN1, DEF6, DLG1, DLG2, DLG4, DLGAP1, DNAJC5, DNM1, DOK7, EEF2, EIF2S1, EPHA4, EPHB1, EPHB2, EPS8,
FCRL4, FLOT1, FMR1, FOXO1, FOXO3, FUS, FYN, G3BP1, GABBR1, GABBR2, GABRA1, GABRB2, GABRG2, GDI1, GIT1, GJD2, GLRA3, GLRB, GPHN, GRIA1, GRIA2, GRIA3, GRIA4, GRID2, GRIK1,
GRIK2, GRIK5, GRIN1, GRIN2A, GRIN2B, GRM2, GRM5, GRM7, GSK3A, GSK3B, HCLS1, HES1, HORMAD1, HORMAD2, HSPB1, ITGB2, KALRN, KCNA4, KHDRBS1, KIR2DL1, KLC2, KSR1, L1CAM, LAT, LCK,
LCP1, LIMK1, LIMK2, LRRC4C, LYN, MAP2K2, MAPK1, MAPK14, MAPK3, MAPK8, MAPK9, MAPT, MARCKSL1, MECP2, MEF2A, MTOR, MUSK, MYH9, NCKIPSD, NLGN1, NOS1, NSMF, NTRK2, NTRK3, PACSIN1,
PAK1, PANX2, PDE6G, PDGFRA, PI4KB, PICK1, PIK3R1, PIP5K1C, PLCG1, PLK2, PPP1R14A, PPP1R1B, PPP1R2, PRKCG, PRKCI, PRKCQ, PSEN1, PSMC5, PTK2, PTK2B, PTPN7, PTPRT, RAB11FIP5, RAB3IP, RAPGEF2,
RIMS1, RPH3A, RPS6KB1, SHC1, SIPA1L1, SNAP91, SNAPIN, SNCA, SORBS3, SPN, SRC, SRR, STK38, SYN1, SYN2, SYNJ1, SYT12, TAOK2, TH, VAMP2, VASP, VAV1, VAV3, WAS, WASF1,
WIPF1, ZAP70
